Organism: Saccharomyces cerevisiae S288C
Source: Gene Ontology annotations
Aspect: cellular component
Evidence codes: IDA direct assay; IPI physical interaction

Genes annotated directly (2):
- ERV41 (Erv41p): is active in, IDA PMID:40327065 | part of, IPI PMID:16093310
- ERV46: is active in, IDA PMID:40327065 | part of, IPI PMID:16093310

GO term: retrograde cargo receptor complex, Golgi to ER
Cargo receptor complex that recognizes, binds and returns endoplasmic reticulum (ER) resident proteins that have trafficked to Golgi compartments. Targets proteins lacking the HDEL motif recognised by COPI-coated vesicles.
Identifier: GO:0061852
Synonyms: retrograde cargo receptor complex, Golgi to endoplasmic reticulum; retrograde receptor complex, Golgi to endoplasmic reticulum; retrograde receptor complex, Golgi to ER
Parent terms: is a cargo receptor complex
